GO term: early endosome membrane
Species: Aspergillus nidulans FGSC A4
Database: Gene Ontology annotations
Description: The lipid bilayer surrounding an early endosome.
Identifier: GO:0031901
Parent terms: is a endosome membrane; part of early endosome
Aspect: cellular component
Evidence codes: IBA biological aspect of ancestor; IEA electronic annotation

Genes annotated directly (4):
- akr1 (putative aldehyde reductase (AKR1)): located in, IEA
- ANIA_03643 (putative endosomal peripheral membrane protein (Mon2)): is active in, IBA
- ANIA_03842 (Rab family GTPase rabB): part of, IEA
- ANIA_10594 (sorting nexin-3): is active in, IBA
